spondylometaphyseal dysplasia with corneal dystrophy
Homo sapiens, GenCC gene-disease validity submissions

Identifier: MONDO:0030074

Genes (1):
- PLCB3 (phospholipase C beta 3): limited (unknown, Labcorp Genetics (formerly Invitae)) PMID:29122926; limited (autosomal recessive, PanelApp Australia) PMID:29122926; supportive (autosomal recessive, Orphanet) PMID:29122926
